Organism: Homo sapiens
Source: GTRD 20.06 (part 1 of 4)
Method: at least one ChIP-seq meta-cluster of the factor in the promoter, -1000 to +100 bp from the transcription start site

Bound genes (11485):
A1BG, A2M, AAAS, AADAT, AAGAB, AAK1, AAMDC, AAR2, AARS1, AARS2, AASDH, AASDHPPT, AATBC, AATF, ABALON, ABAT, ABCA11P, ABCA15P, ABCA17P, ABCA3, ABCA4, ABCA5, ABCA7, ABCB10, ABCB4,
ABCB6, ABCB8, ABCB9, ABCC10, ABCC11, ABCC12, ABCC3, ABCC5, ABCC6, ABCC6P2, ABCD1, ABCD3, ABCD4, ABCE1, ABCF1, ABHD10, ABHD11, ABHD12, ABHD13, ABHD14A, ABHD14A-ACY1, ABHD14B, ABHD16A, ABHD17A, ABHD17B,
ABHD18, ABHD5, ABHD6, ABHD8, ABI1, ABI2, ABI3, ABITRAM, ABL1, ABLIM1, ABLIM3, ABR, ABRAXAS1, ABRAXAS2, ABT1, ABTB1, ABTB2, ABTB3, AC001226.1, AC002128.2, AC002310.4, AC002456.1, AC002470.1, AC003102.1, AC004069.1,
AC004233.1, AC004233.2, AC004233.3, AC004771.3, AC004771.4, AC004825.2, AC004832.4, AC004895.1, AC004908.2, AC005013.1, AC005224.1, AC005225.2, AC005229.4, AC005280.1, AC005332.4, AC005342.1, AC005523.1, AC005586.2, AC005609.4, AC005609.5, AC005618.1, AC005696.1, AC005746.2, AC005786.2, AC005828.4,
AC005920.1, AC005972.1, AC005972.3, AC006116.9, AC006157.1, AC006213.2, AC006238.1, AC006960.3, AC006974.1, AC007250.1, AC007375.3, AC007601.2, AC007686.3, AC007881.3, AC007991.3, AC008406.3, AC008438.2, AC008440.3, AC008443.4, AC008543.5, AC008572.1, AC008592.2, AC008608.2, AC008622.2, AC008641.1,
AC008667.3, AC008667.4, AC008686.1, AC008734.2, AC008735.2, AC008738.1, AC008738.2, AC008750.5, AC008763.1, AC008764.6, AC008875.1, AC008897.2, AC009061.1, AC009093.4, AC009097.4, AC009126.1, AC009127.1, AC009133.2, AC009133.4, AC009269.5, AC009309.1, AC009509.2, AC009570.1, AC009720.1, AC009812.1,
AC009902.3, AC009961.1, AC010198.1, AC010271.2, AC010319.5, AC010327.5, AC010335.1, AC010336.1, AC010504.1, AC010547.2, AC010654.1, AC010719.1, AC010735.2, AC010761.5, AC010883.1, AC010894.3, AC010976.1, AC010980.1, AC010997.3, AC010997.5, AC011005.4, AC011374.1, AC011445.2, AC011466.1, AC011468.5,
AC012306.2, AC012313.9, AC012358.3, AC012366.1, AC012409.1, AC012456.2, AC012485.1, AC012506.2, AC012615.1, AC012615.4, AC013394.1, AC013549.3, AC013762.1, AC015795.1, AC015802.3, AC015802.4, AC015802.5, AC015813.1, AC015813.4, AC015936.2, AC015967.1, AC016027.1, AC016257.1, AC016405.2, AC016738.1,
AC016773.1, AC016876.3, AC017083.1, AC017100.1, AC017104.3, AC018521.2, AC018553.2, AC018653.1, AC018653.3, AC018761.2, AC018926.2, AC019131.1, AC020656.2, AC020765.2, AC021016.3, AC021180.1, AC021188.1, AC021594.2, AC022007.1, AC022098.2, AC022098.4, AC022146.2, AC022201.2, AC022364.1, AC022509.4,
AC022511.1, AC022613.2, AC022784.3, AC023509.3, AC023790.2, AC025048.1, AC025165.4, AC025165.5, AC025259.1, AC025262.1, AC025437.4, AC026124.2, AC026202.2, AC026202.3, AC026401.2, AC026458.2, AC026691.1, AC026780.2, AC027031.2, AC027644.3, AC034102.3, AC034102.6, AC044849.1, AC048341.2, AC051619.6,
AC051619.7, AC051619.8, AC053503.5, AC055716.3, AC063962.1, AC064807.3, AC067750.1, AC067930.1, AC068205.2, AC068389.2, AC068418.1, AC068473.5, AC068675.1, AC068724.1, AC068831.6, AC068987.2, AC069185.1, AC069213.1, AC073046.1, AC073050.1, AC073263.2, AC073283.2, AC073288.2, AC073389.1, AC073508.3,
AC073657.1, AC073896.4, AC074032.1, AC074044.1, AC074050.2, AC074286.1, AC074327.1, AC078802.1, AC078846.1, AC078850.2, AC078883.2, AC078909.1, AC078929.1, AC079305.1, AC079305.3, AC079447.1, AC080013.5, AC083843.2, AC083880.1, AC083900.1, AC084018.1, AC084082.1, AC084125.1, AC084809.1, AC087289.2,
AC087392.5, AC087521.1, AC087521.3, AC087752.3, AC090115.1, AC090360.1, AC090527.3, AC090607.5, AC090791.1, AC090826.2, AC090970.2, AC091045.1, AC091062.1, AC091133.3, AC091212.1, AC091564.2, AC092117.1, AC092143.2, AC092171.4, AC092431.1, AC092468.1, AC092807.3, AC092944.1, AC093248.1, AC093484.2,
AC093503.1, AC093523.1, AC093627.3, AC093702.1, AC093904.1, AC096649.1, AC096745.2, AC097381.3, AC097639.1, AC098850.2, AC098934.4, AC099343.2, AC099508.1, AC099524.1, AC099786.3, AC099811.5, AC100778.1, AC100835.1, AC103564.1, AC103724.3, AC103925.1, AC104123.1, AC104411.1, AC104662.2, AC104695.4,
AC104985.2, AC105137.2, AC105935.1, AC106028.2, AC106799.1, AC106874.1, AC108134.2, AC108134.3, AC108488.1, AC108868.2, AC110769.2, AC112220.2, AC114730.1, AC114803.1, AC114956.1, AC114956.3, AC115989.1, AC116025.2, AC116036.2, AC116351.2, AC117394.2, AC118553.1, AC118754.2, AC118755.2, AC120114.2,
AC120498.9, AC121761.2, AC123595.2, AC124067.4, AC124861.1, AC125494.1, AC125603.1, AC125613.1, AC126696.1, AC126755.3, AC126763.1, AC126773.6, AC128709.3, AC129492.2, AC130343.2, AC131235.3, AC132872.1, AC132872.3, AC133106.1, AC133550.3, AC133552.5, AC133919.1, AC133919.2, AC134043.2, AC134312.6,
AC134349.1, AC134682.1, AC134772.1, AC135048.3, AC135050.5, AC135178.4, AC136618.1, AC136698.1, AC137590.2, AC137630.3, AC138393.3, AC138512.1, AC138932.2, AC139530.1, AC142472.1, AC145124.1, AC145207.7, AC145285.2, AC145285.3, AC211476.2, AC233280.1, AC233992.1, AC233992.3, AC239799.1, AC242426.2,
AC242426.3, AC243547.2, AC243571.2, AC243585.2, AC243967.3, AC244453.2, AC244517.11, AC245014.1, AC245014.3, AC245052.1, AC246785.3, AC254629.1, AC254633.1, ACAA1, ACAA2, ACACA, ACACB, ACAD10, ACAD8, ACAD9, ACADM, ACADS, ACADSB, ACADVL, ACAP1,
ACAP2, ACAP3, ACAT1, ACAT2, ACBD3, ACBD4, ACBD5, ACBD7, ACCS, ACE, ACE2, ACE2-DT, ACHE, ACIN1, ACLY, ACO1, ACOT13, ACOT2, ACOT6, ACOT7, ACOT8, ACOX1, ACOX2, ACOX3, ACP1,
ACP2, ACP3, ACP6, ACSF2, ACSF3, ACSL3, ACSL5, ACSL6, ACSL6-AS1, ACSM1, ACSM2B, ACSM5, ACSS2, ACSS3, ACTB, ACTG1, ACTL6A, ACTL6B, ACTN2, ACTN4, ACTR1B, ACTR3, ACTR3C, ACTR5, ACTR6,
ACTR8, ACVR1, ACVR1B, ACVR1C, ACY1, ACY3, ACYP1, ACYP2, AD000671.3, ADA, ADAM11, ADAM15, ADAM17, ADAM22, ADAM28, ADAMTS13, ADAMTS15, ADAMTS17, ADAMTS6, ADAMTS7, ADAMTS7P4, ADAMTSL2, ADAMTSL4, ADAMTSL5, ADAP1,
ADAP2, ADAR, ADAT1, ADAT2, ADCK5, ADCY1, ADCY4, ADCY7, ADCY9, ADD1, ADD2, ADD3, ADGRA3, ADGRB3, ADGRF3, ADGRG6, ADH4, ADH5, ADH6, ADHFE1, ADIPOR2, ADISSP, ADK, ADM, ADNP,
ADNP-AS1, ADNP2, ADO, ADORA2A, ADPGK, ADPRHL1, ADPRM, ADPRS, ADRA1A, ADRA1B, ADRA1D, ADRA2A, ADRA2B, ADRA2C, ADRM1, ADSL, ADSS1, ADSS2, AF129408.1, AF213884.3, AFAP1, AFDN, AFG2A, AFG2B, AFMID,
AFP, AFTPH, AGAP1-IT1, AGAP2, AGAP2-AS1, AGAP3, AGBL2, AGBL3, AGBL5, AGBL5-AS1, AGFG1, AGGF1, AGK, AGK-DT, AGO1, AGO2, AGO4, AGPAT1, AGPAT3, AGPS, AGPS-DT, AGRN, AGXT, AHCTF1, AHCY,
AHCYL1, AHDC1, AHI1, AHI1-DT, AHSA2P, AHSG, AIDA, AIF1, AIFM2, AIG1, AIMP2, AIRIM, AJ003147.1, AJ003147.2, AJ009632.2, AJUBA, AK2, AK3, AK6, AK9, AKAIN1, AKAP1, AKAP1-DT, AKAP10, AKAP11,
AKAP13, AKAP17A, AKAP19, AKAP2, AKAP3, AKAP5, AKAP8L, AKIP1, AKIRIN1, AKR1A1, AKR1B1, AKR1C1, AKR1C2, AKR1C3, AKT1, AKT1S1, AL008635.1, AL008718.2, AL009181.1, AL020996.1, AL021878.2, AL022157.1, AL022328.1, AL023806.1, AL023881.1,
AL031274.1, AL031432.3, AL031665.2, AL031848.1, AL031848.2, AL033504.1, AL033528.2, AL034428.1, AL034548.1, AL049597.2, AL049796.1, AL049874.3, AL109945.1, AL117378.2, AL118558.3, AL121761.1, AL121906.1, AL121985.1, AL132711.1, AL132801.1, AL133346.1, AL133396.2, AL133551.1, AL136141.1, AL136301.1,
AL136309.4, AL136376.1, AL137802.2, AL138762.1, AL138831.2, AL138885.2, AL138966.2, AL139099.4, AL139288.1, AL139384.2, AL139412.1, AL139424.1, AL139807.1, AL157373.2, AL157400.5, AL157904.1, AL158152.2, AL158211.3, AL158835.2, AL160291.1, AL160313.1, AL161421.1, AL161668.1, AL161668.4, AL161669.1,
AL161756.1, AL161772.1, AL161937.1, AL162311.3, AL162386.2, AL162591.2, AL162595.2, AL353622.2, AL353732.1, AL353747.2, AL353771.1, AL353801.3, AL354813.1, AL354892.2, AL354919.2, AL355001.2, AL355303.1, AL355482.1, AL355803.1, AL355870.1, AL356108.1, AL356310.1, AL356488.2, AL356652.1, AL357033.3,
AL357078.1, AL357127.1, AL357140.2, AL357314.1, AL358115.1, AL358613.2, AL358933.1, AL359182.1, AL359317.1, AL359710.1, AL359878.1, AL359915.1, AL365295.1, AL365436.2, AL390066.1, AL390195.1, AL390294.1, AL391262.1, AL392046.1, AL392089.1, AL445490.1, AL449266.1, AL450468.2, AL450992.1, AL451085.1,
AL499627.1, AL512274.1, AL512288.1, AL512604.3, AL513165.1, AL513211.1, AL513314.1, AL583722.2, AL583852.1, AL589182.1, AL590714.1, AL590787.1, AL590867.1, AL591222.1, AL592071.1, AL592295.4, AL592402.1, AL592494.2, AL596087.3, AL627171.1, AL627230.4, AL645924.1, AL645939.4, AL645941.1, AL691403.2,
AL731577.2, AL731684.1, AL732314.6, AL807740.1, AL831711.1, AL928921.1, ALAD, ALAS1, ALCAM, ALDH18A1, ALDH1A2, ALDH1L1, ALDH1L1-AS2, ALDH3A2, ALDH3B1, ALDH4A1, ALDH6A1, ALDOA, ALDOC, ALG1, ALG10, ALG10B, ALG11, ALG12, ALG14,
ALG1L9P, ALG2, ALG3, ALG5, ALG6, ALG8, ALKBH1, ALKBH2, ALKBH3, ALKBH3-AS1, ALKBH4, ALKBH7, ALKBH8, ALOX12B, ALOX12P2, ALOXE3, ALPL, ALYREF, AMBP, AMBRA1, AMD1, AMDHD2, AMER1, AMFR, AMIGO2,
AMMECR1L, AMN, AMPD3, AMT, AMZ2P1, ANAPC1, ANAPC10, ANAPC11, ANAPC13, ANAPC16, ANAPC2, ANAPC4, ANAPC5, ANAPC7, ANG, ANGEL1, ANGPTL4, ANGPTL8, ANKAR, ANKDD1B, ANKEF1, ANKFY1, ANKHD1, ANKHD1-DT, ANKHD1-EIF4EBP3,
ANKLE2, ANKMY1, ANKMY2, ANKRD1, ANKRD11, ANKRD12, ANKRD13A, ANKRD13C, ANKRD13C-DT, ANKRD16, ANKRD17, ANKRD17-DT, ANKRD18B, ANKRD2, ANKRD20A1, ANKRD20A3P, ANKRD20A5P, ANKRD23, ANKRD24, ANKRD28, ANKRD34A, ANKRD34C-AS1, ANKRD36, ANKRD36B, ANKRD36C,
ANKRD39, ANKRD40, ANKRD42, ANKRD42-DT, ANKRD44, ANKRD46, ANKRD50, ANKRD53, ANKRD54, ANKRD55-AS1, ANKRD6, ANKRD62, ANKRD65, ANKRD9, ANKS3, ANKS6, ANKZF1, ANO10, ANO3, ANO6, ANO7, ANO8, ANO9, ANP32A, ANP32B,
ANP32E, ANTKMT, ANTXR1, ANTXR2, ANXA2, ANXA2R, ANXA2R-AS1, ANXA4, ANXA5, ANXA6, AOC2, AOPEP, AOX1, AP000347.2, AP000640.1, AP000757.2, AP000769.2, AP000781.1, AP000842.1, AP000936.1, AP000944.1, AP001062.2, AP001107.2, AP001107.3, AP001107.5,
AP001160.3, AP001178.1, AP001178.3, AP001266.2, AP001267.2, AP001432.1, AP001437.1, AP001453.1, AP001972.4, AP002433.1, AP002478.2, AP002761.2, AP002761.4, AP003031.1, AP003068.1, AP003119.3, AP003306.1, AP003392.4, AP003396.3, AP003419.3, AP004609.3, AP005203.1, AP005329.3, AP006287.2, AP1G1,
AP1G2, AP1M1, AP1S3, AP2A2, AP2B1, AP2S1, AP3B2, AP3D1, AP3M1, AP3M2, AP3S1, AP3S2, AP4B1, AP4E1, AP4M1, AP4S1, AP5M1, AP5S1, AP5Z1, APAF1, APBA1, APBA3, APBB1, APBB2, APEH,
APEX1, APEX2, APH1B, API5, APLF, APLP2, APMAP, APOA1, APOA2, APOB, APOBEC3B, APOBEC3C, APOBEC3D, APOBEC3F, APOBEC3G, APOC1, APOC2, APOC3, APOE, APOF, APOL1, APOL2, APOL3, APOLD1, APOM,
APOOL, APP, APP-DT, APPBP2, APPL1, APPL2, APTX, AQP10, AQP5, AQP5-AS1, AQP6, AQP7, AQR, ARAP1, ARB2A, AREL1, ARF3, ARF4, ARF5, ARFGAP1, ARFGAP2, ARFGAP3, ARFGEF1, ARFGEF1-DT, ARFGEF2,
ARFRP1, ARG2, ARHGAP1, ARHGAP17, ARHGAP18, ARHGAP22, ARHGAP23, ARHGAP25, ARHGAP27, ARHGAP28, ARHGAP29-AS1, ARHGAP4, ARHGAP40, ARHGAP42-AS1, ARHGAP44, ARHGAP45, ARHGAP5, ARHGDIA, ARHGEF1, ARHGEF10L, ARHGEF12, ARHGEF16, ARHGEF17, ARHGEF18, ARHGEF19,
ARHGEF2, ARHGEF2-AS2, ARHGEF25, ARHGEF3, ARHGEF37, ARHGEF39, ARID1A, ARID1B, ARID2, ARID3B, ARID4B, ARID5A, ARID5B, ARIH1, ARK2N, ARL1, ARL17A, ARL4A, ARL5A, ARL5B, ARL6, ARL6IP1, ARL6IP4, ARL6IP5, ARL8B,
ARLN, ARMC1, ARMC10, ARMC12, ARMC2, ARMC5, ARMC6, ARMC7, ARMCX3, ARMH3, ARNT, ARPC1A, ARPC3, ARPC5, ARPC5L, ARPP19, ARRB1, ARRB2, ARRDC1, ARRDC2, ARRDC3, ARRDC3-AS1, ARSA, ARSB, ARSF,
ARSG, ARSK, ART4, ART5, ARTN, ARV1, ARX, ASAH1, ASAH2B, ASAP1, ASAP2, ASAP3, ASB1, ASB15-AS1, ASB16-AS1, ASB5, ASB6, ASB7, ASB8, ASCC1, ASCC2, ASCC3, ASF1A, ASGR1, ASGR2,
ASH1L, ASIC1, ASIC3, ASL, ASNS, ASNSD1, ASPDH, ASPH, ASPHD1, ASPSCR1, ASTE1, ASXL1, ASXL2, ATAD1, ATAD2, ATAD2B, ATAD3A, ATAD3B, ATAD3C, ATAD5, ATAT1, ATE1, ATF1, ATF2, ATF3,
ATF5, ATF6, ATF6-DT, ATF7, ATF7-NPFF, ATF7IP, ATF7IP2, ATG101, ATG12, ATG13, ATG16L1, ATG16L2, ATG2A, ATG3, ATG4A, ATG4B, ATG5, ATG9A, ATIC, ATL1, ATL2, ATM, ATMIN, ATN1, ATOH8,
ATOSA, ATOSB, ATOX1, ATP10D, ATP11B, ATP13A4, ATP1A1, ATP1A1-AS1, ATP1B1, ATP1B3, ATP23, ATP2A2, ATP2B4, ATP2C1, ATP5F1A, ATP5F1B, ATP5F1C, ATP5F1D, ATP5IF1, ATP5MC2, ATP5MC3, ATP5ME, ATP5MF, ATP5MF-PTCD1, ATP5MJ,
ATP5MK, ATP5PB, ATP5PD, ATP5PF, ATP6V0A1, ATP6V0B, ATP6V0CP3, ATP6V0D1, ATP6V0D1-DT, ATP6V0D2, ATP6V0E2, ATP6V1B1-AS1, ATP6V1C1, ATP6V1D, ATP6V1E1, ATP6V1E2, ATP6V1F, ATP6V1G1, ATP6V1G2, ATP6V1G2-DDX39B, ATP6V1H, ATP7A, ATP7B, ATP8B1-AS1, ATP8B2,
ATP8B3, ATP9B, ATR, ATRAID, ATRN, ATRX, ATXN1, ATXN1L, ATXN2, ATXN2L, ATXN3, ATXN7, ATXN7L1, ATXN7L2, ATXN7L3, ATXN7L3B, AUNIP, AUP1, AURKA, AURKAIP1, AVEN, AVIL, AVPI1, AXDND1, AXIN1,
AXIN2, AZGP1, AZGP1P1, AZGP1P2, AZIN2, B2M, B3GALNT2, B3GALT6, B3GAT3, B3GLCT, B4GALNT1, B4GALT1, B4GALT1-AS1, B4GALT2, B4GALT3, B4GALT4, B4GALT5, B4GALT6, B4GAT1, B4GAT1-DT, B9D1, BABAM2, BACC1, BACE1, BAG3,
BAG4, BAG6, BAHCC1, BAIAP2, BAIAP2-DT, BAIAP2L1, BAK1, BAMBI, BANF1, BANP, BAP1, BARD1, BARHL1, BASP1, BATF2, BATF3, BAZ1B, BAZ2A, BAZ2B, BBC3, BBIP1, BBLN, BBOX1, BBS1, BBS10,
BBS12, BBS2, BBS4, BBS5, BBS7, BBS7-DT, BBX, BCAM, BCAN-AS2, BCAP31, BCAR1, BCAR3, BCAS3, BCAS4, BCAT1, BCAT2, BCDIN3D, BCKDHA, BCKDK, BCL11B, BCL2, BCL2L1, BCL2L11, BCL2L12, BCL2L13,
BCL2L2, BCL2L2-PABPN1, BCL6, BCL6B, BCL7B, BCL7C, BCL9, BCL9L, BCO2, BCOR, BCORL1, BCR, BCRP2, BCRP3, BCS1L, BCYRN1, BDH2, BDP1, BECN1, BEND3, BEND6, BEST1, BET1, BET1L, BEX3,
BFAR, BFSP1, BHLHA15, BHLHE40, BHLHE40-AS1, BICD1, BICD1P1, BICD2, BICDL1, BICDL2, BICRA, BICRA-AS2, BICRAL, BIN1, BIN3, BIRC2, BIRC3, BIRC5, BIRC7, BISPR, BIVM, BKGD, BLM, BLOC1S1, BLOC1S4,
BLOC1S5, BLOC1S5-TXNDC5, BLOC1S6, BLTP1, BLTP2, BLTP3A, BLVRA, BMAL2, BMF, BMI1, BMP1, BMP2K, BMP2K-DT, BMP4, BMP8A, BMPR1A, BMS1, BMS1P1, BMS1P4, BMS1P4-AGAP5, BNIP1, BNIP2, BNIP3, BNIP3L, BOD1,
BOD1L1, BOLA1, BOLA3, BOLA3-DT, BORA, BORCS5, BORCS7, BORCS8, BPGM, BPHL, BPIFB2, BPNT1, BPTF, BRAF, BRAP, BRAT1, BRCA1, BRCA2, BRCC3, BRD2, BRD3OS, BRD4, BRD7, BRD9, BRD9P1,
BRF1, BRF2, BRI3, BRI3BP, BRIP1, BRIX1, BRME1, BRMS1, BRMS1L, BROX, BRPF1, BRPF3, BRSK1, BRSK2, BRWD3, BSN, BSN-DT, BST2, BTAF1, BTBD1, BTBD10, BTBD16, BTBD18, BTBD19, BTBD3,
BTC, BTF3, BTF3L4, BTG1, BTG2, BTG2-DT, BTG3, BTG3-AS1, BTK, BTN2A2, BTN2A3P, BTNL12P, BUB1B, BUB3, BUD13, BUD13-DT, BUD31, BX323046.1, BYSL, BZW1, BZW1-AS1, BZW2, C10orf88, C10orf90, C10orf95-AS1,
C11orf52, C11orf58, C11orf65, C11orf68, C11orf98, C12orf57, C12orf60, C14orf119, C14orf93, C15orf40, C16orf46, C16orf95-DT, C17orf114, C17orf58, C17orf75, C18orf54, C19orf12, C19orf38, C19orf44, C19orf47, C19orf53, C19orf73, C1D, C1GALT1C1L, C1orf105,
C1orf122, C1orf167, C1orf174, C1orf198, C1orf210, C1orf220, C1orf35, C1orf52, C1orf53, C1orf56, C1QBP, C1QL1, C1QL4, C1QTNF1, C1QTNF6, C1RL, C1S, C22orf15, C22orf39, C22orf46P, C2CD2L, C2CD4A, C2CD5, C2orf15, C2orf42,
C2orf68, C2orf72, C2orf78, C2orf92, C3, C3orf36, C3orf38, C3orf52, C4BPA, C4BPB, C4orf33, C4orf46, C5AR1, C5orf15, C5orf24, C5orf34, C5orf47, C5orf63, C6orf120, C6orf136, C6orf47, C6orf62, C6orf89, C7orf25, C8G,
C8orf33, C8orf76, C8orf82, C9, C9orf40, C9orf43, C9orf72, C9orf85, CA11, CA13, CA14, CA2, CA5A, CA5BP1, CA8, CAAP1, CAB39, CAB39L, CABIN1, CABLES1, CABLES2, CABP1, CABP1-DT, CACFD1, CACHD1,
CACNA1A, CACNA1D, CACNA2D4, CACNB1, CACNB3, CACNG2, CACTIN, CACUL1, CACYBP, CADM1, CADPS2, CAGE1, CALB2, CALCOCO2, CALD1, CALM1, CALM3, CALR3, CALU, CAMK2B, CAMK2D, CAMK2G, CAMKK2, CAMKMT, CAMLG,
CAMSAP3, CAMTA1, CAMTA2, CANX, CAP2, CAPG, CAPN1, CAPN1-AS1, CAPN10, CAPN14, CAPN2, CAPN5, CAPN7, CAPNS1, CAPRIN1, CAPRIN2, CAPS2, CAPZA1, CAPZA2, CARD10, CARD19, CARD8, CARF, CARM1, CARMIL1,
CARMIL2, CARNMT1, CARS2, CASC11, CASC3, CASC9, CASD1, CASKIN2, CASP10, CASP3, CASP4, CASP6, CASP7, CASP8, CASP9, CASS4, CAST, CASTOR1, CASTOR2, CASTOR3P, CASZ1, CATIP, CATSPER2P1, CATSPERD, CATSPERG,
CAV1, CBFA2T2, CBFA2T3, CBFB, CBL, CBLB, CBLC, CBLL1, CBLN2, CBLN3, CBR1, CBR4, CBS, CBX1, CBX2, CBX3, CBX3P2, CBX4, CBX5, CBX7, CBX8, CC2D1A, CC2D1B, CC2D2A, CC2D2B,
CCAR1, CCAR2, CCBE1, CCDC102A, CCDC102B, CCDC106, CCDC107, CCDC110, CCDC112, CCDC117, CCDC121, CCDC122, CCDC124, CCDC125, CCDC13, CCDC134, CCDC14, CCDC142, CCDC144A, CCDC144CP, CCDC146, CCDC148, CCDC150, CCDC157, CCDC159,
CCDC162P, CCDC167, CCDC174, CCDC175, CCDC177, CCDC18, CCDC183, CCDC183-AS1, CCDC186, CCDC191, CCDC192, CCDC196, CCDC24, CCDC25, CCDC28A, CCDC28A-AS1, CCDC28B, CCDC3, CCDC30, CCDC32, CCDC34, CCDC40, CCDC43, CCDC51, CCDC57,
CCDC59, CCDC6, CCDC63, CCDC66, CCDC69, CCDC7, CCDC74A, CCDC74BP1, CCDC77, CCDC83, CCDC85A, CCDC86, CCDC86P2, CCDC87, CCDC88A, CCDC88B, CCDC88C, CCDC9, CCDC90B, CCDC91, CCDC92, CCDC92B, CCDC97, CCDC9B, CCER1,
CCL15, CCL16, CCL27, CCM2, CCN2, CCNA2, CCNB1, CCNB1IP1, CCNB3, CCNC, CCND1, CCND3, CCNDBP1, CCNE2, CCNF, CCNG1, CCNG2, CCNI, CCNJ, CCNJL, CCNK, CCNL1, CCNL2, CCNT1, CCNY,
CCPG1, CCR1, CCR10, CCS, CCSAP, CCT2, CCT3, CCT4, CCT5, CCT6A, CCT6B, CCT6P1, CCT6P3, CCT8, CCZ1, CCZ1B, CCZ1P1, CD22, CD24, CD27-AS1, CD274, CD276, CD2BP2, CD300LG, CD46,
CD55, CD59, CD72, CD80, CD83, CD8A, CDAN1, CDC123, CDC14A, CDC14B, CDC16, CDC25B, CDC25C, CDC26, CDC27, CDC37, CDC37L1, CDC37L1-DT, CDC42, CDC42BPA, CDC42BPG, CDC42EP4, CDC42SE1, CDC42SE2, CDC5L,
CDC6, CDC73, CDCA2, CDCA3, CDCA4, CDCA5, CDCA7, CDCA8, CDH13-AS2, CDH2, CDH22, CDH23, CDH24, CDHR2, CDHR3, CDIP1, CDIPT, CDIPTOSP, CDK1, CDK11A, CDK11B, CDK12, CDK13, CDK14, CDK17,
CDK18, CDK2, CDK2AP1, CDK3, CDK4, CDK5R1, CDK5RAP1, CDK5RAP3, CDK6, CDK6-AS1, CDK8, CDK9, CDKAL1, CDKL1, CDKL3, CDKL4, CDKN1B, CDKN2C, CDKN2D, CDKN3, CDON, CDR2, CDRT15P3, CDS2, CDV3,
CDYL, CDYL-AS1, CEACAM1, CEACAM16-AS1, CEACAM7, CEBPB-AS1, CEBPD, CEBPG, CELF1, CELF5, CELSR2, CEMIP, CEMP1, CENATAC, CENPA, CENPB, CENPC, CENPE, CENPL, CENPO, CENPS, CENPS-CORT, CENPT, CENPU, CENPV,
CENPW, CENPX, CEP104, CEP120, CEP128, CEP131, CEP135, CEP152, CEP164, CEP170, CEP192, CEP43, CEP55, CEP57, CEP63, CEP68, CEP70, CEP76, CEP83, CEP83-DT, CEP85, CEP89, CEP95, CEPT1, CERCAM,
CERK, CERS2, CERS4, CERS5, CERS6, CERT1, CES1, CES2, CES3, CETN2, CETN3, CETN3-AS1, CFAP20, CFAP210, CFAP251, CFAP263, CFAP276, CFAP299, CFAP36, CFAP410, CFAP418, CFAP43, CFAP44, CFAP52, CFAP54,
CFAP58, CFAP58-DT, CFAP65, CFAP68, CFAP74, CFAP90, CFAP96, CFAP97, CFAP99, CFB, CFDP1, CFL1, CFL1P1, CFL2, CFLAR, CFLAR-AS1, CGB1, CGB2, CGGBP1, CGN, CGRRF1, CHADL, CHAF1A, CHCHD1, CHCHD10,
CHCHD2, CHCHD7, CHCT1, CHD1L, CHD2, CHD3, CHD4, CHD6, CHD7, CHD8, CHD9, CHDH, CHEK2, CHERP, CHFR, CHGB, CHIC2, CHID1, CHILL1, CHIT1, CHKA, CHLSN, CHML, CHMP1A, CHMP1B,
CHMP2A, CHMP2B, CHMP3, CHMP4A, CHMP4B, CHMP4C, CHMP6, CHMP7, CHN2, CHP1, CHPF, CHPF2, CHPT1, CHRAC1, CHRM1-AS1, CHRNA2, CHRNA7, CHRNB2, CHRNB4, CHRNE, CHROMR, CHST10, CHST12, CHST15, CHSY1,
CHTF18, CHTF8, CHTOP, CHUK, CHURC1, CHURC1-FNTB, CIAO1, CIAO2B, CIAO3, CIAPIN1, CIB2, CIB4, CIC, CIDEC, CIDECP1, CILK1, CIMIP2B, CIMIP2C, CIMIP5, CINP, CIPC, CIRBP, CIRSR, CISD1, CISD3,
CISTR, CIT, CITED2, CITED4, CIZ1, CKAP5, CKMT2-AS1, CKS2, CLASP1, CLASP2, CLCC1, CLCF1, CLCN2, CLCN4, CLCN5, CLCN7, CLDN1, CLDN14, CLDN14-AS1, CLDN16, CLDN23, CLDN6, CLDN7, CLDND1, CLDND2,
CLEC16A, CLGN, CLHC1, CLIC1, CLIC4, CLINT1, CLIP2, CLK1, CLK2, CLK3, CLK4, CLN5, CLN6, CLN8, CLN8-AS1, CLNS1A, CLOCK, CLP1, CLPB, CLPTM1, CLPTM1L, CLSPN, CLSTN1, CLSTN3, CLTB,
CLTCL1, CLU, CLUH, CLUHP3, CLUL1, CLYBL, CMBL, CMC1, CMC2, CMC4, CMPK2, CMTM3, CMTM4, CMTM8, CMTR1, CMTR2, CNBD2, CNBP, CNEP1R1, CNGA1, CNGA4, CNGB1, CNIH1, CNIH2, CNIH3,
CNKSR1, CNKSR3, CNN2, CNN3, CNNM2, CNNM3, CNNM4, CNOT1, CNOT10, CNOT11, CNOT12, CNOT3, CNOT4, CNOT6, CNOT6L, CNOT7, CNOT8, CNP, CNPPD1, CNPY1, CNPY2, CNPY4, CNTD1, CNTN2, CNTNAP1,
CNTNAP2, CNTNAP3C, CNTRL, CNTROB, COA1, COA3, COA5, COA6, COA6-AS1, COASY, COBLL1, COCH, COG1, COG2, COG4, COG5, COG6, COG8, COIL, COL16A1, COL19A1, COL1A1, COL22A1, COL27A1, COL4A5,
COL4A6, COL6A1, COL6A4P1, COL9A2, COL9A3, COMMD1, COMMD10, COMMD2, COMMD4, COMMD6, COMMD6P1, COMMD7, COMMD8, COMMD9, COMT, COMTD1, COP1, COPA, COPB1, COPB2, COPB2-DT, COPG1, COPG2, COPRS, COPS2,
COPS3, COPS4, COPS5, COPS6, COPS7A, COPS7B, COPS8, COPS8-DT, COPS9, COPZ1, COPZ2, COQ10A, COQ10B, COQ2, COQ4, COQ5, COQ8A, COQ8B, COQ9, CORO1A, CORO1C, CORO2A, CORO6, CORO7, CORO7-PAM16,
COTL1, COX10, COX10-DT, COX14, COX15, COX16, COX4I1, COX5A, COX5B, COX6A1, COX6C, COX7A2, COX7A2L, COX7B, COX8A, COXFA4L3, CP, CPAMD8, CPAP, CPB2, CPB2-AS1, CPD, CPE, CPEB3, CPEB4,
CPED1, CPLANE2, CPLX2, CPN2, CPNE1, CPNE3, CPNE8, CPOX, CPPED1, CPQ, CPS1, CPSF1, CPSF3, CPSF6, CPSF7, CPT1B, CRACD, CRACR2B, CRADD, CRAMP1, CRAT, CRBN, CRCP, CREB1, CREB3,
CREBBP, CREBL2, CREBRF, CREBZF, CREG2, CRELD1, CRELD2, CREM, CRHR1, CRIM1, CRIM1-DT, CRIP1, CRIP2, CRIPT, CRK, CRKL, CRLF3, CRLS1, CROCCP2, CROCCP3, CROT, CRTAP, CRTC1, CRTC2, CRTC3,
CRTC3-AS1, CRYBB2P1, CRYGS, CRYL1, CRYM, CRYZ, CRYZL1, CRYZL2P, CRYZL2P-SEC16B, CS, CSAD, CSE1L-DT, CSGALNACT1, CSGALNACT2, CSGALNACT2-DT, CSHL1, CSK, CSKMT, CSMD3, CSNK1A1, CSNK1D, CSNK1E, CSNK1G2, CSNK1G3, CSNK2A1,
CSNK2A2, CSPP1, CSRNP1, CSRNP2, CSRP1, CSRP1-AS1, CSRP2, CST5, CST9, CSTF1, CSTF2T, CSTF3, CSTF3-DT, CSTPP1, CT45A10, CT62, CT75, CTBS, CTCFL, CTDNEP1, CTDP1, CTDP1-DT, CTDSP1, CTDSP2, CTH,
CTIF, CTNNA1, CTNNA1-AS1, CTNNA3, CTNNB1, CTNNBIP1, CTNNBL1, CTNND1, CTR9, CTSA, CTSB, CTSC, CTSD, CTSH, CTU2, CTXN2, CUEDC1, CUEDC2, CUL2, CUL3, CUL4A, CUL5, CUL7, CUL9, CUTC,
CUX1, CWC15, CWC22, CWC25, CWC27, CWF19L1, CWF19L2, CXADR, CXCL12, CXCL17, CXCL2, CXXC1, CXXC4, CXXC5, CXXC5-AS1, CYB561, CYB561D1, CYB561D2, CYB5A, CYB5B, CYB5D1, CYB5D2, CYB5R4, CYB5R5, CYBC1,
CYC1, CYGB, CYLD, CYP17A1, CYP17A1-AS1, CYP19A1, CYP1B1-AS1, CYP20A1, CYP21A1P, CYP24A1, CYP27A1, CYP2AB1P, CYP2D6, CYP2E1, CYP2J2, CYP2R1, CYP2U1, CYP4A11, CYP4F12, CYP4F3, CYP4V2, CYP51A1, CYP51A1-AS1, CYP8B1, CYREN,
CYRIB, CYSRT1, CZIB, CZIB-DT, DAAM1, DAB1, DAB2, DAB2IP, DACT3, DAG1, DAGLA, DAGLB, DALRD3, DANCR, DAND5, DAP-DT, DAP3, DAPK1, DAPK2, DAPK3, DAZAP1, DBF4, DBIL5P, DBN1, DBNDD1,
DBNL, DCAF11, DCAF13, DCAF15, DCAF16, DCAF17, DCAF4, DCAF5, DCAF8, DCAKD, DCBLD2, DCDC1, DCDC2, DCK, DCLRE1A, DCLRE1B, DCLRE1C, DCP1A, DCP1B, DCPH1, DCTD, DCTN1, DCTN2, DCTN6-DT, DCTPP1,
DCUN1D1, DCUN1D2, DCUN1D3, DCUN1D4, DCUN1D5, DCXR, DCXR-DT, DDAH2, DDB1, DDB2, DDC, DDIAS, DDIT4, DDOST, DDR1, DDT, DDX1, DDX11, DDX11-AS1, DDX11L10, DDX11L17, DDX11L2, DDX11L5, DDX17, DDX18,
DDX19A, DDX19A-DT, DDX19B, DDX21, DDX23, DDX24, DDX31, DDX39B, DDX39B-AS1, DDX3X, DDX3Y, DDX41, DDX46, DDX47, DDX5, DDX51, DDX52, DDX55, DDX59, DDX6, DDX60, DDX60L, DEAF1, DECR1, DECR2,
DEDD2, DEF6, DEF8, DEGS1, DEGS2, DEK, DELE1, DENND10, DENND1A, DENND1B, DENND1C, DENND2B, DENND2C, DENND3, DENND4A, DENND4B, DENND4C, DENND5B, DENND5B-AS1, DENND6A, DENND6A-DT, DENND6B, DENR, DEPDC4, DEPDC7,
DEPP1, DERL2, DESI1, DESI2, DET1, DEXI, DFFA, DFFB, DGAT1, DGAT2, DGCR8, DGKA, DGKD, DGKE, DGKG, DGKQ, DGKZ, DGLUCY, DGUOK, DHCR7, DHCR7-DT, DHDDS, DHH-AS1, DHPS, DHRS1,
DHRS12, DHRS13, DHRS2, DHRS4, DHRS4-AS1, DHRS4L1, DHRS4L2, DHRS7, DHX16, DHX30, DHX32, DHX33, DHX34, DHX36, DHX37, DHX38, DHX40, DHX8, DHX9, DIABLO, DIAPH1, DIAPH1-AS1, DIAPH2, DICER1, DICER1-AS1,
DIDO1, DIO3, DIO3OS, DIP2A, DIP2B, DIP2C-AS1, DIRC3, DIS3, DIS3L2, DISC1, DISP3, DIXDC1, DKKL1, DLC1, DLD, DLEU2, DLG1, DLG1-AS1, DLG3, DLG5, DLGAP1-AS6, DLGAP4, DLGAP4-AS1, DLK1, DLL1,
DLST, DLX1, DLX2, DLX2-DT, DLX6, DMAC2, DMAC2L, DMAP1, DMD, DMKN, DMPK, DMTF1, DMTF1-AS1, DMTN, DMWD, DMXL1, DMXL2, DNA2, DNAAF1, DNAAF10, DNAAF11, DNAAF19, DNAAF3, DNAAF4, DNAAF4-CCPG1,
DNAAF8, DNAAF9, DNAH10, DNAH14, DNAH2, DNAH7, DNAI1, DNAI4, DNAJA1, DNAJA2, DNAJA2-DT, DNAJB1, DNAJB11, DNAJB12, DNAJB2, DNAJB4, DNAJB6, DNAJB9, DNAJC10, DNAJC11, DNAJC12, DNAJC16, DNAJC18, DNAJC19, DNAJC2,
DNAJC24, DNAJC27, DNAJC27-AS1, DNAJC28, DNAJC3-DT, DNAJC4, DNAJC5, DNAJC6, DNAJC7, DNAJC8, DNASE1, DNER, DNLZ, DNM1, DNM1L, DNM1P46, DNM2, DNM3, DNMT1, DNMT3A, DNPEP, DNPEP-AS1, DNPH1, DNTTIP1, DNTTIP2,
DOC2A, DOCK4, DOCK5, DOCK6, DOCK7, DOCK7-DT, DOHH, DOK1, DOK4, DOK6, DOLK, DOP1A, DOT1L, DPAGT1, DPCD, DPH1, DPH5, DPH5-DT, DPH7, DPM1, DPM2, DPP3, DPP4, DPP7, DPP8,
DPP9, DPY19L1, DPY19L3, DPY19L3-DT, DPY19L4, DPY30, DPYD, DPYSL2, DR1, DRAM1, DRAM2, DRAP1, DRC10, DRC12, DRC2, DRC3, DRC4, DRC7, DRC9, DRG1, DRG2, DSC2, DSCAML1, DSCR9, DSEL-AS1,
DSN1, DSP, DSP-AS1, DST, DSTN, DSTYK, DTD1, DTD2, DTL, DTNB, DTWD1, DTWD2, DTX2, DTX3L, DTX4, DTYMK, DUBR, DUS1L, DUS2, DUS3L, DUS4L, DUSP1, DUSP10, DUSP11, DUSP13B,
DUSP14, DUSP16, DUSP19, DUSP22, DUSP28, DUSP3, DUSP7, DUT, DVL1, DVL3, DYM, DYNC1H1, DYNC1I2, DYNC1LI2, DYNC1LI2-DT, DYNC2H1, DYNC2I1, DYNC2I2, DYNC2LI1, DYNLL1, DYNLRB2, DYNLT1, DYNLT2, DYNLT2B, DYNLT4,
DYRK1A, DYRK2, DYRK3, DYRK3-AS1, DYRK4, DZANK1, E2F2, E2F3, E2F4, E2F6, E2F8, E4F1, EAF1, EAF2, EAPP, EARS2, EBAG9, EBLN3P, EBPL, ECD, ECE2, ECH1, ECHDC1, ECHDC2, ECI1,
ECI2, ECI2-DT, ECPAS, ECSIT, EDAR, EDC3, EDC4, EDEM1, EDF1, EDRF1, EDRF1-DT, EEA1, EEF1A1, EEF1A1P23, EEF1A1P45, EEF1AKMT2, EEF1D, EEF1E1, EEF2, EEF2K, EEF2KMT, EEFSEC, EEIG1, EEIG2, EEPD1,
EFCAB12, EFCAB13, EFCAB14, EFCAB7, EFEMP2, EFHB, EFHC1, EFHD1, EFHD2, EFL1, EFNA1, EFNA2, EFNA3, EFNA4, EFNA4-EFNA3, EFNB1, EFR3A, EFTUD2, EGFL7, EGLN2, EGLN3, EGOT, EGR1, EHBP1, EHD1,
EHD3, EHD4, EHHADH, EHMT1, EI24, EID2, EIF1AD, EIF1AX, EIF2AK1, EIF2AK2, EIF2AK4, EIF2B1, EIF2B3, EIF2B4, EIF2B5, EIF2D, EIF2S1, EIF2S3, EIF3A, EIF3B, EIF3E, EIF3F, EIF3G, EIF3H, EIF3I,
EIF3J-DT, EIF3L, EIF3M, EIF4A1, EIF4A2, EIF4A3, EIF4E2, EIF4E3, EIF4EBP1, EIF4EBP2, EIF4EBP3, EIF4ENIF1, EIF4G2, EIF4H, EIF5, EIF5A, EIF5A2, EIF5B, EIF6, EIPR1, ELAC1, ELAPOR1, ELAPOR2, ELAVL1, ELF1,
ELF2, ELF3, ELK3, ELK4, ELL2, ELL3, ELMO1, ELMOD2, ELN, ELOA, ELOA-AS1, ELOA2, ELOVL1, ELOVL2, ELOVL2-AS1, ELOVL3, ELOVL6, ELOVL7, ELP1, ELP2, ELP3, ELP5, ELP6, EMBP1, EMC1,
EMC1-AS1, EMC3, EMC4, EMC6, EMC8, EMC9, EME1, EME2, EMG1, EMG1-1, EMID1, EMILIN1, EMILIN2, EML2, EML3, EML6, EMP2, EMX1, ENAH, ENC1, ENDOG, ENDOU, ENDOV, ENKD1, ENKUR,
ENO1, ENO3, ENOPH1, ENOSF1, ENOX2, ENPP1, ENPP3, ENSG00000004866, ENSG00000064489, ENSG00000100101, ENSG00000105793, ENSG00000105889, ENSG00000111671, ENSG00000111850, ENSG00000115239, ENSG00000119812, ENSG00000120341, ENSG00000120709, ENSG00000124224, ENSG00000124593, ENSG00000133961, ENSG00000139323, ENSG00000140650, ENSG00000141858, ENSG00000141979

Factor: HMGXB4 (HMG-box containing 4)
